Organism: Mus musculus
Source: miEAA, GO Annotations indirect mature

microRNAs (8):
mmu-miR-223-3p, mmu-miR-329-3p, mmu-miR-362-3p, mmu-miR-466f-3p, mmu-miR-466q, mmu-miR-467f, mmu-miR-669c-3p, mmu-miR-7b-5p

microRNA set: planar dichotomous subdivision of terminal units involved in lung branching morphogenesis (GO:0060489)
